FOXI1 (forkhead box I1)
Homo sapiens, ChEA3 tissue library, urinary

Content: genes co-expressed with the factor in samples of this tissue

Co-expressed genes (300):
DMRT2, INPP5J, INSYN1, HEPACAM2, PVALB, ASCL4, GPRC6A, RHCG, UBE2QL1, CLNK, ATP6V0D2, KLK15, KLK3, ATP6V0A4, CFTR, SIX6, SLC38A8, DUSP15, AVPR1A, MUC20P1, PSKH2, LAMB4, TRGC1, PACRG, OXGR1,
ERP27, GALNT17, LHX9, RHBG, KIT, RP11-690G19.4, SLC26A7, PLA2G4F, CPXM2, RCAN2, KLK1, SLC16A11, ODAD3, STAC2, TMEM213, TMEM38A, PGGHG, ATP6AP2, SCIN, CPLX1, KRTAP5-3, RP11-748L13.2, KLK4, SYT13, MARCHF11,
ATP6V1G3, SNTB1, CEND1, PSG5, STAP1, OR13E1P, ATP6V1B1, LHFPL7, GCGR, CA2, AC005077.14, HSD11B2, CA12, CPT1B, ARAP1, CTB-31C7.3, WFDC2, LIN7A, C3orf18, PSG9, ENTPD2, SLC49A3, ENTREP1, SORCS2, BSND,
KCNQ1, OR13J1, MUC20, CKMT1A, SYT17, CLCNKB, PYY, SLC4A1, ATP6V1A, PLA2G6, TP53INP2, GADD45G, HAGHL, OR1N1, CHCHD10, LL0XNC01-37G1.2, TBC1D1, TBC1D14, HYAL1, PRKCD, SCNN1A, CEL, LYNX1, VEGFB, DNASE1,
GBA2, ACSS1, DMTN, TLX2, KIF13B, GRB14, CPT1A, RP11-299H22.3, COQ9, TMEM101, PIP, FGF9, RNF152, ATP6V1C2, FABP3, TFCP2L1, HCN2, OGDHL, POU2AF3, COX7A1, MYRIP, TOM1, MMP26, ACO2, GOT1,
TMEM8B, TRIM50, NKX6-1, EPOR, OR51A4, CTD-2021A8.3, NHLRC4, ANKRD29, RILP, NDUFA6, SLC25A4, OXCT1, ADGRF5, SMIM5, ACSS3, SLC4A9, RTL9, GAS2L1, MAG, RGL3, SLC43A2, ACAT1, KRTAP5-8, NRG3, DHRS7,
C16orf89, CKMT2, ATP6AP1, ACADS, MINDY1, ME3, COQ10A, FAM222A, LRRTM1, CGNL1, ATP6V1H, CRACR2B, BSG, AQP6, GNG7, FXYD2, DAB2IP, PLEKHB1, CLEC3B, SPMIP6, FAM13C, EFHD1, TPST2, TBC1D24, PPP2R5A,
MAP1LC3A, CRY2, RAB17, OR51F5P, MCRIP2, AUH, ATP6V0C, RP11-459D22.1, RP3-474G15.1, NAPA, TMEM72, DNAJC4, CMTM4, EMX1, HSPB7, FBXO44, CTSD, ATP2B2, RAP1GAP, SLC39A13, CALHM4, ATP6V0B, BAIAP3, MPC1, LRRN2,
PGAP6, ISCU, PLEKHB2, ERLN, RP11-380D15.2, OR1L8, PDE1C, SVOPL, TEX264, CYSTM1, SH3TC1, OGDH, ARL6, AMFR, NNT, ESRRA, TSPAN9, TCTA, CDIP1, CTNNA2, CAT, SPATA25, PXK, LARGE2, IDH2,
ATP6V1E1, PIGQ, SULT1C2, ABCA2, ODAM, MAPRE3, SRRM3, AMPD3, GSTK1, ZDHHC23, GAS6, SERPINA5, SYNGR3, ACACB, ZDHHC1, B4GALNT3, ACSL1, IMPA2, STIM1, MGLL, KIF21A, RP11-326A19.5, SPX, HDAC11, CLYBL,
CPQ, BCKDHA, CAPZA3, DEFB1, FAM24B, F7, ARNT2, KLK2, PLIN5, PTGER3, PFKM, LCN12, SCAMP5, SLC52A3, RP5-1187M17.10, FBXO2, CYP39A1, CERS4, CTSA, NPTN, NUCB1, CDH16, GPRC5B, SYT7, FOXI2,
PHYH, HIBADH, PRR5, ARHGAP6, RRAGD, PDE4A, ACAD10, GABARAPL1, FBXL9P, NDRG2, SGK2, ADHFE1, ILDR1, POU6F1, TRPV4, ARHGAP18, MMP24, ADGRG1, LTK, PDHA1, PAQR5, SHOC1, OPLAH, ULK3, CTD-2651B20.2
